Organism: Mus musculus
Source: miEAA, GO Annotations indirect mature

microRNAs (1):
- mmu-miR-181a-5p

microRNA set: GMP 5'-nucleotidase activity (GO:0050484)
